Gene list: positive regulation of mitophagy
Species: Homo sapiens
Database: Harmonizome dataset GO Biological Process Annotations 2023
Link: http://amigo.geneontology.org/amigo/term/GO_1901526
Set type: biological process
Association: gene-biological process associations from curated gene annotations
Measurement: association by literature curation

Genes (7):
- AMBRA1 (autophagy and beclin 1 regulator 1)
- GDF1 (growth differentiation factor 1)
- IRGM (immunity related GTPase M)
- SLC25A4 (solute carrier family 25 member 4)
- SLC25A5 (solute carrier family 25 member 5)
- VDAC1 (voltage dependent anion channel 1)
- VPS13D (vacuolar protein sorting 13 homolog D)
